EFTUD2 (Homo sapiens): relations recorded in curated interaction databases (part 2 of 2)

EFTUD2 interacts with PCBP2 (BioGRID) [PMID 28515276]; PCMT1 (BioGRID) [PMID 28515276]; PDAP1 (BioGRID) [PMID 28515276]; PDCD4 (BioGRID) [PMID 28515276]; PDCD6 (BioGRID) [PMID 28515276]; PDCD6IP (BioGRID) [PMID 28515276]; PDIA3 (BioGRID) [PMID 28515276]; PDIA6 (BioGRID) [PMID 28515276]; PDRG1 (BioGRID) [PMID 28515276]; PDS5A (BioGRID) [PMID 28515276, 31010829]; PDZD8 (BioGRID) [PMID 35271311]; PEF1 (BioGRID) [PMID 28515276]; PELO (BioGRID) [PMID 28515276]; PELP1 (BioGRID) [PMID 28515276]; PFAS (BioGRID) [PMID 28515276]; PFDN2 (BioGRID) [PMID 28515276]; PFKL (BioGRID) [PMID 28515276, 35831314]; PFKM (BioGRID) [PMID 28515276]; PFKP (BioGRID) [PMID 28515276]; PFN2 (BioGRID) [PMID 28515276]; PGAM5 (BioGRID) [PMID 28515276]; PGLS (BioGRID) [PMID 28515276]; PHB1 (BioGRID) [PMID 27025967, 28515276]; PHB2 (BioGRID) [PMID 28515276]; PHF5A (IntAct) [PMID 33509932].
EFTUD2 interacts with PHGDH (BioGRID) [PMID 28515276]; PHLDA3 (IntAct/BioGRID) [PMID 17353931]; PIAS1 (HPRD) [PMID 15848144]; PIH1D1 (IntAct/BioGRID) [PMID 24656813, 28515276]; PIN1 (BioGRID) [PMID 16055720]; PINK1 (BioGRID) [PMID 31300519]; PIP4K2C (BioGRID) [PMID 28515276]; PKM (BioGRID) [PMID 28515276]; PKN2 (BioGRID) [PMID 28515276]; PKP3 (BioGRID) [PMID 28515276]; PLCB3 (BioGRID) [PMID 28515276]; PLEC (BioGRID) [PMID 28515276]; PLEKHA4 (BioGRID) [PMID 31091453]; PLIN3 (BioGRID) [PMID 28515276]; PLOD1 (BioGRID) [PMID 28515276]; PLOD3 (BioGRID) [PMID 28515276]; PLRG1 (IntAct) [PMID 28502770, 33509932]; PLS3 (BioGRID) [PMID 28515276]; PNN (BioGRID) [PMID 28515276]; PNO1 (BioGRID) [PMID 28515276]; PNPT1 (BioGRID) [PMID 28515276]; POC5 (IntAct) [PMID 35709258]; POLA1 (BioGRID) [PMID 28515276]; POLD1 (BioGRID) [PMID 28515276]; POLDIP2 (BioGRID) [PMID 28515276].
EFTUD2 interacts with POLR1C (BioGRID) [PMID 28515276]; POLR2A (BioGRID) [PMID 28515276]; POLR2C (BioGRID) [PMID 28515276, 34079125]; POLR2H (BioGRID) [PMID 28515276]; PPA1 (BioGRID) [PMID 28515276]; PPARG (BioGRID) [PMID 30699358]; PPEF1 (IntAct/BioGRID) [PMID 28330616]; PPFIBP1 (BioGRID) [PMID 28515276]; PPIA (BioGRID) [PMID 28515276]; PPIB (BioGRID) [PMID 28515276]; PPIE (BioGRID) [PMID 27684187, 28515276, 33961781]; PPIH (BioGRID) [PMID 28515276, 35271311, 35831314]; PPIL1 (IntAct) [PMID 28502770]; PPIL2 (IntAct) [PMID 33509932]; PPM1G (BioGRID) [PMID 28515276, 35271311]; PPP1CA (BioGRID) [PMID 29669786]; PPP1CB (BioGRID) [PMID 28515276]; PPP1CC (BioGRID) [PMID 30344098]; PPP2CA (BioGRID) [PMID 28515276]; PPP2R1A (BioGRID) [PMID 28515276]; PPP2R2A (BioGRID) [PMID 28515276]; PPP2R5D (BioGRID) [PMID 28515276]; PPP6R1 (BioGRID) [PMID 28515276]; PPP6R3 (BioGRID) [PMID 28515276]; PQBP1 (BioGRID) [PMID 28515276].
EFTUD2 interacts with PRC1 (BioGRID) [PMID 31586073]; PRDX1 (BioGRID) [PMID 28515276]; PRDX2 (BioGRID) [PMID 28515276]; PRDX3 (BioGRID) [PMID 28515276]; PRDX4 (BioGRID) [PMID 28515276]; PRDX5 (BioGRID) [PMID 28515276]; PRDX6 (BioGRID) [PMID 28515276]; PRIM2 (BioGRID) [PMID 28515276]; PRKAA1 (BioGRID) [PMID 28515276]; PRKAB1 (IntAct) [PMID 17353931]; PRKAG1 (BioGRID) [PMID 28515276]; PRKDC (BioGRID/HPRD) [PMID 15848144, 22939629, 28515276]; PRKN (BioGRID) [PMID 35256949, 35509820]; PRKRIP1 (IntAct) [PMID 28502770]; PRMT1 (BioGRID) [PMID 28515276, 34728620]; PRMT5 (BioGRID) [PMID 28515276]; PRP4K (IntAct/BioGRID) [PMID 22939629, 23602568, 35271311]; PRPF19 (IntAct/BioGRID) [PMID 22939629, 28502770, 28515276, 33961781]; PRPF3 (BioGRID/HPRD) [PMID 12456665, 28515276, 33961781, 35271311]; PRPF31 (BioGRID) [PMID 26344197, 28515276, 35271311, 35831314]; PRPF4 (BioGRID) [PMID 26344197, 28515276, 35271311, 35831314]; PRPF6 (IntAct/BioGRID/HPRD) [PMID 10788320, 16723661, 26344197, 27173435, 28515276, 33961781 and 1 more]; PRPF8 (IntAct/BioGRID/HPRD) [PMID 9774689, 15848144, 16723661, 17317632, 22939629, 25263594 and 9 more]; PRPS1 (BioGRID) [PMID 28515276]; PRPS2 (BioGRID) [PMID 28515276].
EFTUD2 interacts with PRPSAP1 (BioGRID) [PMID 28515276]; PRPSAP2 (BioGRID) [PMID 28515276]; PRRC2A (BioGRID) [PMID 28515276]; PRRC2C (BioGRID) [PMID 28515276]; PRSS56 (BioGRID) [PMID 28515276]; PSIP1 (BioGRID) [PMID 28515276]; PSMA1 (BioGRID) [PMID 28515276]; PSMA3 (BioGRID) [PMID 22079093]; PSMA5 (BioGRID) [PMID 28515276]; PSMA7 (BioGRID) [PMID 28515276]; PSMB2 (BioGRID) [PMID 28515276]; PSMB5 (BioGRID) [PMID 28515276]; PSMC1 (BioGRID) [PMID 28515276]; PSMC3 (BioGRID) [PMID 28515276]; PSMC4 (BioGRID) [PMID 28515276]; PSMD1 (BioGRID) [PMID 28515276]; PSMD13 (BioGRID) [PMID 28515276]; PSMD2 (BioGRID) [PMID 28515276]; PSMD3 (BioGRID) [PMID 28515276]; PSMD9 (BioGRID) [PMID 28515276]; PSME1 (BioGRID) [PMID 28515276]; PSME2 (BioGRID) [PMID 28515276]; PSME3 (BioGRID) [PMID 28515276]; PSPC1 (BioGRID) [PMID 28515276]; PTBP1 (BioGRID) [PMID 28515276].
EFTUD2 interacts with PTCD3 (BioGRID) [PMID 28515276]; PTDSS1 (BioGRID) [PMID 28515276]; PTER (BioGRID) [PMID 28515276]; PTGES3 (BioGRID) [PMID 35271311]; PTGES3L-AARSD1 (BioGRID) [PMID 22863883]; PTP4A3 (IntAct) [PMID 17353931]; PTPMT1 (BioGRID) [PMID 28515276]; PTPN11 (BioGRID) [PMID 28515276]; PTRH2 (BioGRID) [PMID 28515276]; PUF60 (BioGRID) [PMID 28515276]; PUS7 (BioGRID) [PMID 28515276]; PWP1 (BioGRID) [PMID 28515276]; PYCR1 (BioGRID) [PMID 28515276]; PYM1 (BioGRID) [PMID 28515276]; QARS1 (BioGRID) [PMID 28515276]; RAB18 (BioGRID) [PMID 28515276]; RAB5C (BioGRID) [PMID 28515276]; RACK1 (BioGRID) [PMID 28515276]; RAD21 (BioGRID) [PMID 28515276]; RAD50 (BioGRID) [PMID 28515276]; RAF1 (IntAct) [PMID 37045861]; RALB (BioGRID) [PMID 28515276]; RAN (BioGRID) [PMID 28515276, 35831314]; RANBP2 (BioGRID) [PMID 26344197, 28515276]; RANBP9 (BioGRID) [PMID 28515276].
EFTUD2 interacts with RANGAP1 (BioGRID) [PMID 22939629, 28515276]; RAPH1 (BioGRID) [PMID 28515276]; RARA (BioGRID) [PMID 28515276]; RARS1 (BioGRID) [PMID 28515276]; RAVER1 (BioGRID) [PMID 28515276]; RBBP4 (BioGRID) [PMID 35831314]; RBBP5 (BioGRID) [PMID 35831314]; RBBP7 (BioGRID) [PMID 28515276, 35831314]; RBM14 (BioGRID) [PMID 28515276]; RBM19 (BioGRID) [PMID 28515276]; RBM22 (IntAct/BioGRID) [PMID 28502770, 33961781]; RBM26 (BioGRID) [PMID 28515276]; RBM3 (BioGRID) [PMID 28515276]; RBM39 (BioGRID) [PMID 28302793, 28515276, 35271311]; RBM4 (BioGRID) [PMID 28515276]; RBM42 (BioGRID) [PMID 35271311]; RBM45 (IntAct/BioGRID) [PMID 26979993]; RBM48 (IntAct) [PMID 33509932]; RBM6 (BioGRID) [PMID 35271311]; RBM8A (IntAct/BioGRID) [PMID 28502770, 28515276]; RBMX (BioGRID) [PMID 28515276]; RBMX2 (IntAct) [PMID 33509932]; RC3H1 (BioGRID) [PMID 30209976]; RCC2 (BioGRID) [PMID 28515276]; RCHY1 (BioGRID) [PMID 34091597].
EFTUD2 interacts with RDH13 (BioGRID) [PMID 28515276]; RDX (BioGRID) [PMID 28515276]; RECQL (BioGRID) [PMID 28515276]; RECQL4 (BioGRID) [PMID 29229926]; RELA (IntAct) [PMID 14743216]; RFC1 (BioGRID) [PMID 28515276]; RFC2 (BioGRID) [PMID 28515276]; RFC3 (BioGRID) [PMID 28515276]; RFC4 (BioGRID) [PMID 28515276]; RFC5 (BioGRID) [PMID 28515276]; RIF1 (BioGRID) [PMID 28515276]; RIOK1 (IntAct/BioGRID) [PMID 21081503, 27173435, 28515276]; RIOK2 (BioGRID) [PMID 28515276]; RNF113A (IntAct) [PMID 33509932]; RNF2 (BioGRID) [PMID 24457600]; RNF20 (BioGRID) [PMID 28515276]; RNF4 (BioGRID) [PMID 29180619]; RNF40 (BioGRID) [PMID 28515276, 35271311]; RNPEP (BioGRID) [PMID 28515276]; RNPS1 (IntAct/BioGRID) [PMID 17353931, 26344197]; RNU11 (BioGRID) [PMID 15146077]; RNU12 (BioGRID) [PMID 15146077]; RNU4ATAC (BioGRID) [PMID 11971955]; RNU5A-1 (BioGRID) [PMID 25263594]; RNU6ATAC (BioGRID) [PMID 11971955].
EFTUD2 interacts with ROCK2 (BioGRID) [PMID 28515276]; RPA1 (BioGRID) [PMID 24332808]; RPA2 (BioGRID) [PMID 24332808]; RPA3 (BioGRID) [PMID 24332808]; RPAP1 (BioGRID) [PMID 17643375]; RPAP3 (BioGRID) [PMID 17643375, 28515276]; RPL10 (BioGRID) [PMID 28515276]; RPL10A (BioGRID) [PMID 28515276]; RPL11 (BioGRID) [PMID 28515276]; RPL12 (BioGRID) [PMID 28515276]; RPL13 (BioGRID) [PMID 28515276]; RPL13A (BioGRID) [PMID 28515276]; RPL14 (BioGRID) [PMID 28515276]; RPL15 (BioGRID) [PMID 28515276]; RPL17 (BioGRID) [PMID 28515276]; RPL18 (BioGRID) [PMID 28515276]; RPL18A (BioGRID) [PMID 28515276]; RPL19 (BioGRID) [PMID 28515276]; RPL21 (BioGRID) [PMID 28515276]; RPL22 (BioGRID) [PMID 28515276]; RPL22L1 (BioGRID) [PMID 28515276]; RPL23 (BioGRID) [PMID 28515276]; RPL23A (BioGRID) [PMID 28515276]; RPL24 (BioGRID) [PMID 28515276]; RPL26 (BioGRID) [PMID 28515276].
EFTUD2 interacts with RPL27 (BioGRID) [PMID 28515276]; RPL27A (BioGRID) [PMID 28515276]; RPL28 (BioGRID) [PMID 28515276]; RPL3 (BioGRID) [PMID 28515276]; RPL30 (BioGRID) [PMID 28515276]; RPL31 (BioGRID) [PMID 28515276]; RPL32 (BioGRID) [PMID 28515276]; RPL35 (BioGRID) [PMID 28515276]; RPL35A (BioGRID) [PMID 28515276]; RPL36 (BioGRID) [PMID 28515276]; RPL38 (BioGRID) [PMID 28515276]; RPL4 (BioGRID) [PMID 28515276]; RPL5 (BioGRID) [PMID 28515276]; RPL6 (BioGRID) [PMID 28515276]; RPL7 (BioGRID) [PMID 28515276]; RPL7A (BioGRID) [PMID 28515276]; RPL8 (BioGRID) [PMID 28515276]; RPL9 (BioGRID) [PMID 28515276]; RPL9P7 (BioGRID) [PMID 28515276]; RPL9P8 (BioGRID) [PMID 28515276]; RPLP0 (BioGRID) [PMID 28515276]; RPLP1 (BioGRID) [PMID 28515276]; RPLP2 (BioGRID) [PMID 28515276]; RPN1 (BioGRID) [PMID 28515276]; RPN2 (BioGRID) [PMID 28515276].
EFTUD2 interacts with RPP40 (BioGRID) [PMID 28515276]; RPS10 (BioGRID) [PMID 28515276]; RPS11 (BioGRID) [PMID 28515276]; RPS12 (BioGRID) [PMID 28515276]; RPS13 (BioGRID) [PMID 28515276]; RPS14 (BioGRID) [PMID 28515276]; RPS15 (BioGRID) [PMID 28515276]; RPS15A (BioGRID) [PMID 28515276]; RPS16 (BioGRID) [PMID 28515276]; RPS17 (BioGRID) [PMID 28515276]; RPS18 (BioGRID) [PMID 28515276]; RPS19 (BioGRID) [PMID 28515276]; RPS2 (BioGRID) [PMID 28515276]; RPS20 (BioGRID) [PMID 28515276]; RPS21 (BioGRID) [PMID 28515276]; RPS23 (BioGRID) [PMID 28515276]; RPS24 (BioGRID) [PMID 28515276]; RPS25 (BioGRID) [PMID 28515276]; RPS26 (BioGRID) [PMID 28515276]; RPS27 (BioGRID) [PMID 28515276]; RPS27A (BioGRID) [PMID 28515276]; RPS28 (BioGRID) [PMID 28515276]; RPS3 (BioGRID) [PMID 28515276]; RPS3A (BioGRID) [PMID 28515276]; RPS4X (BioGRID) [PMID 28515276].
EFTUD2 interacts with RPS5 (BioGRID) [PMID 28515276]; RPS6 (BioGRID) [PMID 28515276]; RPS7 (BioGRID) [PMID 28515276]; RPS8 (BioGRID) [PMID 28515276]; RPS9 (BioGRID) [PMID 28515276]; RPSA (BioGRID) [PMID 28515276]; RPUSD2 (BioGRID) [PMID 22863883]; RRBP1 (BioGRID) [PMID 28515276]; RRM1 (BioGRID) [PMID 28515276]; RRP12 (BioGRID) [PMID 28515276]; RRP1B (IntAct/BioGRID) [PMID 20926688, 28515276]; RSL1D1 (BioGRID) [PMID 28515276]; RSU1 (BioGRID) [PMID 28515276]; RTCB (BioGRID) [PMID 28515276]; RTF1 (BioGRID) [PMID 28515276]; RTF2 (BioGRID) [PMID 28515276]; RTRAF (BioGRID) [PMID 28515276]; RUFY1 (BioGRID) [PMID 36282215]; RUVBL1 (BioGRID) [PMID 28515276, 28561026, 35271311]; RUVBL2 (BioGRID) [PMID 17643375, 28515276, 28561026, 35271311]; S100A10 (BioGRID) [PMID 28515276]; SAP18 (BioGRID) [PMID 35831314]; SAP30 (BioGRID) [PMID 35831314]; SARS1 (BioGRID) [PMID 22863883, 28515276]; SART1 (BioGRID) [PMID 26344197, 28515276, 35271311].
EFTUD2 interacts with SART3 (BioGRID) [PMID 28515276, 35831314]; SBNO1 (BioGRID) [PMID 28515276]; SCAF11 (BioGRID) [PMID 28515276]; SCAF8 (BioGRID) [PMID 28515276]; SCARB2 (IntAct/BioGRID) [PMID 30833792]; SCNM1 (IntAct) [PMID 33509932]; SCO1 (BioGRID) [PMID 28515276]; SDCBP (BioGRID) [PMID 28515276]; SDF2L1 (BioGRID) [PMID 28515276]; SEC23A (BioGRID) [PMID 28515276]; SEC23B (BioGRID) [PMID 28515276]; SEC24A (BioGRID) [PMID 28515276]; SEC24C (BioGRID) [PMID 28515276]; SELENOF (BioGRID) [PMID 28515276]; SEPTIN9 (BioGRID) [PMID 28515276]; SERBP1 (BioGRID) [PMID 28515276]; SERPINB1 (BioGRID) [PMID 28515276]; SERPINB6 (BioGRID) [PMID 28515276]; SERPINH1 (BioGRID) [PMID 28515276]; SET (BioGRID) [PMID 28515276]; SF1 (IntAct/BioGRID) [PMID 22365833, 22939629, 28515276]; SF3A1 (BioGRID) [PMID 28515276, 35271311]; SF3A2 (IntAct/BioGRID) [PMID 17332742, 35271311]; SF3A3 (BioGRID) [PMID 28515276]; SF3B1 (IntAct/BioGRID/HPRD) [PMID 15848144, 22939629, 28515276, 33509932, 35271311].
EFTUD2 interacts with SF3B2 (IntAct/BioGRID) [PMID 28515276, 33509932]; SF3B3 (IntAct/BioGRID/HPRD) [PMID 15848144, 22365833, 22939629, 28515276, 33509932]; SF3B4 (IntAct/BioGRID) [PMID 22365833, 28515276, 33509932]; SF3B5 (IntAct/BioGRID) [PMID 28515276, 33509932]; SF3B6 (IntAct/BioGRID) [PMID 22939629, 28515276, 33509932]; SFPQ (BioGRID/HPRD) [PMID 12403470, 15848144, 22939629, 28515276]; SH3GL1 (BioGRID) [PMID 28515276]; SH3GLB2 (BioGRID) [PMID 22863883]; SHC1 (BioGRID) [PMID 28515276]; SHMT2 (BioGRID) [PMID 28515276]; SIN3A (BioGRID) [PMID 28515276, 35831314]; SIRT6 (BioGRID) [PMID 24169447]; SKIC8 (BioGRID) [PMID 28515276]; SKP1 (BioGRID) [PMID 28515276]; SLC1A3 (BioGRID) [PMID 28515276]; SLC25A1 (BioGRID) [PMID 28515276]; SLC25A10 (BioGRID) [PMID 28515276]; SLC25A3 (BioGRID) [PMID 28515276]; SLC25A4 (BioGRID) [PMID 28515276]; SLC25A5 (BioGRID) [PMID 28515276]; SLC25A6 (BioGRID) [PMID 28515276]; SLC30A1 (BioGRID) [PMID 28515276]; SLC3A2 (BioGRID) [PMID 28515276]; SLC4A7 (BioGRID) [PMID 28515276]; SLC7A6OS (BioGRID) [PMID 28561026].
EFTUD2 interacts with SLIRP (BioGRID) [PMID 28515276]; SLK (BioGRID) [PMID 28515276]; SLU7 (IntAct) [PMID 28502770]; SLX9 (BioGRID) [PMID 28515276]; SMAP1 (BioGRID) [PMID 28515276]; SMARCA2 (BioGRID) [PMID 35831314]; SMARCA4 (BioGRID) [PMID 28515276]; SMARCA5 (BioGRID) [PMID 28515276, 35831314]; SMARCAD1 (BioGRID) [PMID 28515276]; SMARCB1 (BioGRID) [PMID 35831314]; SMARCC1 (BioGRID) [PMID 28515276, 35831314]; SMARCC2 (BioGRID) [PMID 28515276, 35831314]; SMARCE1 (BioGRID) [PMID 28515276]; SMC1A (BioGRID) [PMID 28515276, 31010829]; SMC2 (BioGRID) [PMID 28515276]; SMC3 (BioGRID) [PMID 28515276, 31010829]; SMC4 (BioGRID) [PMID 28515276]; SMCHD1 (BioGRID) [PMID 28515276]; SMU1 (IntAct/BioGRID) [PMID 27173435, 28515276]; SNCA (IntAct/BioGRID) [PMID 26496610]; SND1 (BioGRID) [PMID 28515276]; SNF8 (BioGRID) [PMID 22863883]; SNIP1 (IntAct/BioGRID) [PMID 30404004, 33509932]; SNRNP200 (IntAct/BioGRID/HPRD) [PMID 9774689, 12403470, 15848144, 16723661, 22939629, 25263594 and 9 more]; SNRNP40 (IntAct/BioGRID/HPRD) [PMID 9774689, 10788320, 16723661, 17353931, 26186194, 26344197 and 8 more].
EFTUD2 interacts with SNRNP70 (BioGRID/HPRD) [PMID 12456665, 28515276, 29802200]; SNRPA (BioGRID) [PMID 35271311]; SNRPA1 (IntAct/BioGRID/HPRD) [PMID 15848144, 22939629, 28502770, 28515276]; SNRPB (IntAct/BioGRID/HPRD) [PMID 12403470, 17353931, 28502770, 33509932, 33961781, 35271311]; SNRPB2 (IntAct/BioGRID) [PMID 28502770, 28515276, 35271311]; SNRPC (BioGRID) [PMID 35271311]; SNRPD1 (IntAct/BioGRID) [PMID 22939629, 28502770, 28515276, 33509932, 35271311]; SNRPD2 (IntAct/BioGRID) [PMID 28502770, 28515276, 33509932, 35271311]; SNRPD3 (IntAct/BioGRID) [PMID 22939629, 28502770, 28515276, 33509932]; SNRPE (IntAct/BioGRID) [PMID 28502770, 28514442, 28515276, 33509932, 33961781, 35271311]; SNRPF (IntAct/BioGRID) [PMID 28502770, 28514442, 28515276, 33509932, 33961781, 35271311]; SNRPG (IntAct/BioGRID) [PMID 28502770, 28514442, 33509932, 33961781]; SNRPGP15 (IntAct) [PMID 28514442]; SNRPN (IntAct/BioGRID/HPRD) [PMID 12456665, 28514442, 28515276, 33961781]; SNU13 (BioGRID) [PMID 28515276]; SNW1 (IntAct/BioGRID) [PMID 12840015, 20467437, 26344197, 28502770, 33509932, 33961781 and 1 more]; SNX1 (BioGRID) [PMID 28515276]; SOCS1 (BioGRID) [PMID 29991678]; SON (BioGRID) [PMID 28515276]; SPAG5 (BioGRID) [PMID 28515276]; SPATS2 (BioGRID) [PMID 28515276]; SPC25 (BioGRID) [PMID 28515276]; SPR (BioGRID) [PMID 28515276]; SPRTN (BioGRID) [PMID 33567341]; SPTAN1 (BioGRID) [PMID 28515276].
EFTUD2 interacts with SPTBN1 (BioGRID) [PMID 28515276]; SREK1 (BioGRID/HPRD) [PMID 12403470, 14559993, 26344197]; SRGAP2 (BioGRID) [PMID 28515276]; SRP14 (BioGRID) [PMID 28515276]; SRP19 (BioGRID) [PMID 28515276]; SRP68 (BioGRID) [PMID 28515276]; SRP72 (BioGRID) [PMID 28515276]; SRP9 (BioGRID) [PMID 28515276]; SRPK1 (BioGRID) [PMID 28515276]; SRPK2 (IntAct/BioGRID) [PMID 28515276, 32707033]; SRPRA (BioGRID) [PMID 28515276]; SRPRB (BioGRID) [PMID 28515276]; SRRM1 (IntAct/BioGRID) [PMID 16159877, 28515276, 33509932]; SRRM2 (IntAct/BioGRID) [PMID 16159877, 28502770, 28515276, 33509932]; SRRT (BioGRID) [PMID 28515276]; SRSF1 (BioGRID/HPRD) [PMID 15848144, 22939629, 28515276]; SRSF2 (BioGRID) [PMID 28515276]; SRSF3 (BioGRID) [PMID 28515276]; SRSF5 (BioGRID) [PMID 28515276]; SRSF6 (BioGRID) [PMID 28515276]; SRSF7 (BioGRID) [PMID 28515276]; SSB (BioGRID) [PMID 28515276]; SSBP1 (BioGRID) [PMID 28515276]; SSR1 (BioGRID) [PMID 28515276]; SSR4 (BioGRID) [PMID 28515276].
EFTUD2 interacts with SSRP1 (BioGRID) [PMID 28515276, 35271311]; STAG2 (BioGRID) [PMID 28515276, 31010829]; STARD7 (BioGRID) [PMID 28515276]; STAT3 (BioGRID) [PMID 28515276]; STAU1 (BioGRID) [PMID 30948266]; STIM1 (BioGRID) [PMID 28515276]; STIP1 (BioGRID) [PMID 28515276, 33239621]; STRAP (BioGRID) [PMID 28515276]; SUB1 (BioGRID) [PMID 28515276]; SUMO2 (BioGRID) [PMID 32786267]; SUN1 (BioGRID) [PMID 33961781]; SUPT16H (BioGRID) [PMID 28515276]; SUPT5H (BioGRID) [PMID 35271311]; SUZ12 (BioGRID) [PMID 24457600]; SWSAP1 (IntAct) [PMID 31665741]; SYF2 (IntAct/BioGRID) [PMID 28502770, 33961781]; SYMPK (BioGRID) [PMID 35831314]; SYNCRIP (BioGRID) [PMID 28515276]; SYNE1 (BioGRID) [PMID 28515276, 33961781]; SYNE2 (BioGRID) [PMID 28515276, 33961781]; TACC2 (BioGRID) [PMID 28515276]; TAF1 (BIND) [PMID 12808131]; TAF15 (BioGRID) [PMID 29884807]; TAF6 (BioGRID) [PMID 35831314]; TAGLN (IntAct) [PMID 32774160].
EFTUD2 interacts with TAGLN2 (BioGRID) [PMID 28515276]; TARS1 (BioGRID) [PMID 28515276]; TBC1D4 (BioGRID) [PMID 28515276]; TBRG4 (BioGRID) [PMID 28515276]; TBX5 (BioGRID) [PMID 35182466]; TCAF1 (BioGRID) [PMID 28515276]; TCERG1 (BioGRID) [PMID 28515276]; TCOF1 (BioGRID/HPRD) [PMID 15848144, 28515276]; TCP1 (BioGRID) [PMID 28515276]; TFB2M (BioGRID) [PMID 28515276]; TFG (BioGRID) [PMID 28515276]; TFIP11 (BioGRID) [PMID 28515276, 33961781]; THOC6 (BioGRID) [PMID 22939629]; THRAP3 (BioGRID) [PMID 28515276]; TIMM44 (BioGRID) [PMID 28515276]; TIMM50 (BioGRID) [PMID 28515276]; TIPARP (BioGRID) [PMID 35439318]; TJP1 (BioGRID) [PMID 28515276]; TK1 (BioGRID) [PMID 28515276]; TKT (BioGRID) [PMID 28515276]; TLN1 (BioGRID) [PMID 28515276]; TMPO (BioGRID) [PMID 28902428]; TNKS1BP1 (BioGRID) [PMID 28515276]; TOE1 (BioGRID) [PMID 28515276]; TOP1 (IntAct/BioGRID/HPRD) [PMID 15848144, 28515276, 35271311].
EFTUD2 interacts with TOP2A (BioGRID/HPRD) [PMID 15848144, 28515276]; TOP2B (BioGRID) [PMID 28515276]; TP53 (BioGRID) [PMID 32807901]; TPM3 (BioGRID) [PMID 28515276]; TPM4 (BioGRID) [PMID 28515276]; TPP2 (BioGRID) [PMID 28515276]; TPR (BioGRID) [PMID 22939629, 28515276]; TRAPPC2B (BioGRID) [PMID 28515276]; TRAPPC3 (BioGRID) [PMID 28515276]; TRIM14 (BioGRID) [PMID 29053956]; TRIM23 (BioGRID) [PMID 35844135]; TRIM24 (BioGRID) [PMID 35803934]; TRIM25 (BioGRID) [PMID 28515276, 29117863]; TRIM28 (BioGRID) [PMID 28515276]; TRIM47 (BioGRID) [PMID 28515276]; TRIM67 (BioGRID) [PMID 36215168]; TRIP10 (BioGRID) [PMID 28515276]; TRIP13 (BioGRID) [PMID 28515276]; TRIP6 (BioGRID) [PMID 28515276]; TRIR (BioGRID) [PMID 28515276]; TRMT1 (BioGRID) [PMID 28515276]; TRMT10C (BioGRID) [PMID 28515276]; TRMT112 (BioGRID) [PMID 28515276]; TRMT1L (BioGRID) [PMID 28515276]; TSN (BioGRID) [PMID 28515276].
EFTUD2 interacts with TSNAX (IntAct/BioGRID) [PMID 26496610, 28515276]; TSR1 (BioGRID) [PMID 28515276]; TSSC4 (IntAct/BioGRID) [PMID 26186194, 28514442, 28515276, 28561026, 33961781]; TTC1 (BioGRID) [PMID 22863883]; TTC27 (BioGRID) [PMID 26472760, 28515276, 33961781, 35271311]; TUBA1A (BioGRID) [PMID 28515276]; TUBA1B (BioGRID) [PMID 28515276]; TUBA1C (BioGRID) [PMID 28515276]; TUBA4A (BioGRID) [PMID 28515276]; TUBB (BioGRID) [PMID 28515276, 35831314]; TUBB2B (BioGRID) [PMID 28515276]; TUBB4B (BioGRID) [PMID 28515276]; TUBB6 (BioGRID) [PMID 28515276]; TUBB8 (BioGRID) [PMID 28515276]; TUBG1 (BioGRID) [PMID 28515276]; TUFM (BioGRID) [PMID 28515276]; TXLNA (BioGRID) [PMID 28515276]; TXLNG (BioGRID) [PMID 28515276]; TXN (BioGRID) [PMID 28515276]; TXNDC12 (BioGRID) [PMID 28515276]; TXNDC5 (BioGRID) [PMID 28515276]; TXNL1 (BioGRID) [PMID 28515276]; TXNL4A (BioGRID) [PMID 33961781, 35271311]; TXNRD1 (BioGRID) [PMID 28515276]; U2AF1 (BioGRID) [PMID 28515276].
EFTUD2 interacts with U2AF1L4 (BioGRID) [PMID 28515276]; U2AF2 (BioGRID/HPRD) [PMID 12403470, 12456665, 26641092, 28515276]; U2SURP (BioGRID) [PMID 28515276]; UBA1 (BioGRID) [PMID 28515276]; UBAP2L (BioGRID) [PMID 28515276]; UBE2H (BioGRID) [PMID 28515276]; UBE2L3 (BioGRID) [PMID 28515276]; UBE2M (BioGRID) [PMID 28515276, 28581483]; UBE2N (BioGRID) [PMID 28515276]; UBE2O (BioGRID) [PMID 28515276]; UBL5 (IntAct) [PMID 25092792]; UBR4 (BioGRID) [PMID 22939629, 28515276, 35831314]; UBR5 (BioGRID) [PMID 28515276, 35831314]; UFD1 (BioGRID) [PMID 28515276]; UFL1 (BioGRID) [PMID 28515276, 32807901]; UGGT1 (BioGRID) [PMID 28515276]; UNC45A (BioGRID) [PMID 28515276]; UPF1 (BioGRID) [PMID 28515276]; UPF3B (BioGRID) [PMID 28515276]; UPP1 (BioGRID) [PMID 28515276]; USP10 (BioGRID) [PMID 28515276]; USP14 (BioGRID) [PMID 30425250]; USP24 (BioGRID) [PMID 28515276]; USP37 (BioGRID) [PMID 26299517]; USP39 (IntAct/BioGRID) [PMID 19615732, 28515276, 35271311, 35627203].
EFTUD2 interacts with USP5 (BioGRID) [PMID 28515276]; USP7 (BioGRID) [PMID 28515276, 36243803]; USP8 (BioGRID) [PMID 28515276]; USP9X (BioGRID) [PMID 22939629, 28515276, 35831314]; UTP14A (BioGRID) [PMID 28515276]; VAPA (BioGRID) [PMID 28515276]; VARS1 (BioGRID) [PMID 28515276]; VCAM1 (IntAct/BioGRID) [PMID 19738201, 22623428]; VCP (BioGRID) [PMID 28515276]; VCPIP1 (BioGRID) [PMID 28515276]; VDAC2 (BioGRID) [PMID 28515276]; VIM (BioGRID) [PMID 28515276]; VIRMA (BioGRID) [PMID 22939629, 29507755]; VPS35 (BioGRID) [PMID 28515276]; WAPL (BioGRID) [PMID 31010829]; WARS2 (BioGRID) [PMID 28515276]; WASF2 (BioGRID) [PMID 28515276]; WBP11 (BioGRID) [PMID 28515276]; WBP4 (IntAct/BioGRID) [PMID 16055720]; WDR5 (BioGRID) [PMID 28515276, 35831314]; WDR83 (BioGRID) [PMID 33961781]; WNK1 (BioGRID) [PMID 28515276]; WNT11 (BioGRID) [PMID 28515276]; WWP2 (BioGRID) [PMID 31048545]; XAB2 (IntAct/BioGRID) [PMID 26344197, 28502770, 33961781].
EFTUD2 interacts with XPO5 (BioGRID) [PMID 22863883]; XRCC5 (BioGRID) [PMID 28515276]; XRCC6 (BioGRID) [PMID 28515276]; YARS1 (BioGRID) [PMID 28515276]; YARS2 (BioGRID) [PMID 28515276]; YBX1 (BioGRID) [PMID 28515276]; YBX3 (BioGRID) [PMID 28515276]; YRDC (BioGRID) [PMID 28515276]; YTHDF3 (BioGRID) [PMID 28515276]; YWHAB (IntAct/BioGRID) [PMID 17353931, 28515276]; YWHAE (BioGRID) [PMID 28515276]; YWHAG (IntAct/BioGRID) [PMID 17353931, 28515276]; YWHAH (BioGRID) [PMID 28515276]; YWHAQ (BioGRID) [PMID 28515276]; YWHAZ (BioGRID) [PMID 28515276]; YY1 (BioGRID) [PMID 28515276]; ZBTB2 (BioGRID) [PMID 33301849]; ZC3H15 (BioGRID) [PMID 28515276]; ZC3H18 (IntAct/BioGRID) [PMID 28515276, 29298432]; ZC3H4 (BioGRID) [PMID 28515276]; ZC3HAV1 (BioGRID) [PMID 28515276]; ZC3HAV1L (BioGRID) [PMID 28515276]; ZGPAT (BioGRID) [PMID 28878014]; ZMYND11 (BioGRID) [PMID 25263594, 35705031]; ZNF217 (BioGRID) [PMID 27684187].
EFTUD2 interacts with ZNF593 (BioGRID) [PMID 28515276]; ZNF622 (BioGRID) [PMID 22939629, 28515276]; ZNF638 (BioGRID) [PMID 28515276]; ZNF746 (BioGRID) [PMID 25315684]; ZNHIT2 (BioGRID) [PMID 28515276, 28561026, 33961781]; ZRANB1 (BioGRID) [PMID 35944360]; ZRANB2 (BioGRID) [PMID 28515276].
EFTUD2 is in a complex with ABCF2 (CORUM) [PMID 12840015]; ACIN1 (CORUM) [PMID 12226669]; ALYREF (CORUM) [PMID 11991638, 12226669]; AQR (CORUM) [PMID 11991638, 12226669]; BCAS2 (CORUM) [PMID 12226669]; BUD13 (CORUM) [PMID 12226669]; BUD31 (CORUM) [PMID 12226669]; CACTIN (CORUM) [PMID 11991638, 12226669]; CD2BP2 (CORUM) [PMID 12226669]; CDC40 (CORUM) [PMID 11991638, 12226669]; CDC5L (CORUM) [PMID 11991638, 12226669, 12840015]; CDK12 (CORUM) [PMID 12226669]; CFAP20 (CORUM) [PMID 12226669]; CHD3 (CORUM) [PMID 12453419]; CIRBP (CORUM) [PMID 12226669]; CPSF2 (CORUM) [PMID 12453419]; CPSF6 (CORUM) [PMID 12226669]; CRNKL1 (CORUM) [PMID 11991638, 12226669]; CTNNBL1 (CORUM) [PMID 12226669]; CWC15 (CORUM) [PMID 11991638, 12226669]; CWC22 (CORUM) [PMID 11991638, 12226669]; CWC27 (CORUM) [PMID 11991638]; DDB1 (CORUM) [PMID 12840015]; DDX17 (CORUM) [PMID 12226669]; DDX23 (IntAct/CORUM) [PMID 11991638, 12226669, 12840015, 14681455, 26912367, 30765414 and 1 more].
EFTUD2 is in a complex with DDX39B (CORUM) [PMID 12226669]; DDX3X (CORUM) [PMID 12226669]; DDX41 (CORUM) [PMID 11991638, 12226669]; DDX46 (CORUM) [PMID 12226669]; DDX5 (CORUM) [PMID 11991638, 12226669]; DHX15 (CORUM) [PMID 12226669]; DHX16 (CORUM) [PMID 12226669]; DHX35 (CORUM) [PMID 11991638]; DHX38 (CORUM) [PMID 11991638, 12226669]; DHX8 (CORUM) [PMID 11991638, 12226669]; DHX9 (CORUM) [PMID 12226669]; DNAJC8 (CORUM) [PMID 12226669]; EEF1A1 (CORUM) [PMID 12840015]; EEF1G (CORUM) [PMID 12840015]; EIF4A3 (CORUM) [PMID 11991638, 12226669]; ESS2 (CORUM) [PMID 11991638, 12226669]; FRG1 (CORUM) [PMID 11991638]; GPATCH1 (CORUM) [PMID 11991638]; HDAC1 (CORUM) [PMID 12453419]; HDAC2 (CORUM) [PMID 12453419]; HNRNPA1 (CORUM) [PMID 11991638]; HNRNPA2B1 (CORUM) [PMID 11991638]; HNRNPA3 (CORUM) [PMID 11991638]; HNRNPC (CORUM) [PMID 11991638]; HNRNPF (CORUM) [PMID 11991638].
EFTUD2 is in a complex with HNRNPH1 (CORUM) [PMID 11991638]; HNRNPK (CORUM) [PMID 11991638]; HNRNPM (CORUM) [PMID 11991638]; HNRNPR (CORUM) [PMID 11991638]; HNRNPU (CORUM) [PMID 11991638, 12840015]; HSPA5 (CORUM) [PMID 12840015]; HTATSF1 (CORUM) [PMID 12226669]; IGF2BP3 (CORUM) [PMID 12226669]; IK (CORUM) [PMID 12226669]; ISY1 (CORUM) [PMID 11991638, 12226669]; KDM1A (CORUM) [PMID 12453419]; KMT2A (CORUM) [PMID 12453419]; LSM2 (IntAct/CORUM) [PMID 11991638, 12226669, 14681455, 26912367, 30765414, 30975767]; LSM3 (IntAct/CORUM) [PMID 11991638, 12226669, 14681455, 26912367, 30765414, 30975767]; LSM4 (IntAct/CORUM) [PMID 12226669, 14681455, 26912367, 30765414, 30975767]; LSM5 (IntAct) [PMID 14681455, 26912367, 30765414, 30975767]; LSM6 (IntAct/CORUM) [PMID 12226669, 14681455, 26912367, 30765414, 30975767]; LSM7 (IntAct/CORUM) [PMID 12226669, 14681455, 26912367, 30765414, 30975767]; LSM8 (IntAct) [PMID 14681455, 26912367, 30765414, 30975767]; LUC7L3 (CORUM) [PMID 12226669]; MAGOH (CORUM) [PMID 11991638, 12226669]; MATR3 (CORUM) [PMID 12840015]; MBD3 (CORUM) [PMID 12453419]; MFAP1 (CORUM) [PMID 12226669]; MOV10 (CORUM) [PMID 12226669].
EFTUD2 is in a complex with MSH2 (CORUM) [PMID 12840015]; MTA2 (CORUM) [PMID 12453419]; MTREX (CORUM) [PMID 11991638, 12226669]; NCBP1 (CORUM) [PMID 12226669]; NCBP2 (CORUM) [PMID 12226669]; NUDT21 (CORUM) [PMID 12226669]; PABPC1 (CORUM) [PMID 11991638, 12226669]; PAXBP1 (CORUM) [PMID 12226669]; PFKL (CORUM) [PMID 12840015]; PLRG1 (CORUM) [PMID 11991638, 12226669]; PNN (CORUM) [PMID 11991638]; PPIE (CORUM) [PMID 11991638, 12226669]; PPIH (CORUM) [PMID 12226669]; PPIL1 (CORUM) [PMID 11991638, 12226669]; PPIL2 (CORUM) [PMID 12226669]; PPIL3 (CORUM) [PMID 11991638, 12226669]; PPM1G (CORUM) [PMID 12226669]; PPWD1 (CORUM) [PMID 11991638, 12226669]; PRP4K (CORUM) [PMID 11991638, 12226669]; PRPF18 (CORUM) [PMID 12226669]; PRPF19 (CORUM) [PMID 11991638, 12226669]; PRPF3 (CORUM) [PMID 12226669]; PRPF31 (IntAct/CORUM) [PMID 12226669, 14681455, 26912367, 30765414, 30975767]; PRPF4 (IntAct/CORUM) [PMID 12226669, 14681455, 26912367, 30765414, 30975767]; PRPF40A (CORUM) [PMID 12226669].
EFTUD2 is in a complex with PRPF6 (IntAct/CORUM) [PMID 11991638, 12226669, 14681455, 26912367, 30765414, 30975767]; PRPF8 (IntAct/CORUM) [PMID 11991638, 12226669, 12840015, 14681455, 26912367, 30765414 and 1 more]; PUF60 (CORUM) [PMID 12226669]; RALY (CORUM) [PMID 11991638]; RAN (CORUM) [PMID 12453419]; RBBP4 (CORUM) [PMID 12453419]; RBBP5 (CORUM) [PMID 12453419]; RBBP7 (CORUM) [PMID 12453419]; RBM15 (CORUM) [PMID 12226669]; RBM17 (CORUM) [PMID 12226669]; RBM22 (CORUM) [PMID 11991638, 12226669]; RBM25 (CORUM) [PMID 12226669]; RBM39 (CORUM) [PMID 12226669]; RBM42 (IntAct) [PMID 14681455, 26912367, 30765414, 30975767]; RBM8A (CORUM) [PMID 11991638, 12226669]; RBMX (CORUM) [PMID 11991638]; RNPS1 (CORUM) [PMID 12226669]; SAP18 (CORUM) [PMID 12453419]; SAP30 (CORUM) [PMID 12453419]; SART1 (IntAct/CORUM) [PMID 11991638, 12226669, 14681455, 26912367, 30765414, 30975767]; SF1 (CORUM) [PMID 12226669]; SF3A1 (CORUM) [PMID 11991638, 12226669]; SF3A2 (CORUM) [PMID 11991638, 12226669]; SF3A3 (CORUM) [PMID 11991638, 12226669]; SF3B1 (CORUM) [PMID 11991638, 12226669].
EFTUD2 is in a complex with SF3B2 (CORUM) [PMID 11991638, 12226669]; SF3B3 (CORUM) [PMID 11991638, 12226669]; SF3B4 (CORUM) [PMID 12226669]; SF3B6 (CORUM) [PMID 12226669]; SFPQ (CORUM) [PMID 12840015]; SIN3A (CORUM) [PMID 12453419]; SLU7 (CORUM) [PMID 11991638, 12226669]; SMARCA2 (CORUM) [PMID 12453419]; SMARCA5 (CORUM) [PMID 12453419]; SMARCB1 (CORUM) [PMID 12453419]; SMARCC1 (CORUM) [PMID 12453419]; SMARCC2 (CORUM) [PMID 12453419]; SMNDC1 (CORUM) [PMID 12226669]; SMU1 (CORUM) [PMID 12226669]; SNRNP200 (IntAct/CORUM) [PMID 11991638, 12226669, 12840015, 14681455, 26912367, 30765414 and 1 more]; SNRNP27 (IntAct/CORUM) [PMID 12226669, 14681455, 26912367, 30765414, 30975767]; SNRNP40 (IntAct/CORUM) [PMID 11991638, 12226669, 14681455, 26912367, 30765414, 30975767]; SNRNP70 (CORUM) [PMID 12226669]; SNRPA (IntAct/CORUM) [PMID 12226669, 14681455, 26912367, 30765414, 30975767]; SNRPA1 (CORUM) [PMID 11991638, 12226669]; SNRPB (IntAct/CORUM) [PMID 11991638, 12226669, 14681455, 26912367, 30765414, 30975767]; SNRPB2 (CORUM) [PMID 11991638, 12226669]; SNRPC (CORUM) [PMID 12226669]; SNRPD1 (IntAct/CORUM) [PMID 11991638, 12226669, 14681455, 26912367, 30765414, 30975767]; SNRPD2 (IntAct/CORUM) [PMID 11991638, 12226669, 14681455, 26912367, 30765414, 30975767].
EFTUD2 is in a complex with SNRPD3 (IntAct/CORUM) [PMID 11991638, 12226669, 14681455, 26912367, 30765414, 30975767]; SNRPE (IntAct/CORUM) [PMID 11991638, 12226669, 14681455, 26912367, 30765414, 30975767]; SNRPF (IntAct/CORUM) [PMID 11991638, 12226669, 14681455, 26912367, 30765414, 30975767]; SNRPG (IntAct/CORUM) [PMID 11991638, 12226669, 14681455, 26912367, 30765414, 30975767]; SNU13 (IntAct/CORUM) [PMID 12226669, 14681455, 26912367, 30765414, 30975767]; SNW1 (CORUM) [PMID 11991638, 12226669, 12840015]; SPEN (CORUM) [PMID 12226669]; SRRM1 (CORUM) [PMID 11991638, 12226669]; SRRM2 (CORUM) [PMID 11991638, 12226669]; SRRT (CORUM) [PMID 12226669]; SRSF1 (CORUM) [PMID 11991638, 12226669]; SRSF11 (CORUM) [PMID 12226669]; SRSF2 (CORUM) [PMID 12226669]; SRSF3 (CORUM) [PMID 12226669]; SRSF4 (CORUM) [PMID 12226669]; SRSF5 (CORUM) [PMID 12226669]; SRSF6 (CORUM) [PMID 12226669]; SRSF7 (CORUM) [PMID 12226669]; SRSF9 (CORUM) [PMID 12226669]; SYF2 (CORUM) [PMID 11991638, 12226669]; SYMPK (CORUM) [PMID 12453419]; SYNCRIP (CORUM) [PMID 11991638]; TAF1 (CORUM) [PMID 12453419]; TAF12 (CORUM) [PMID 12453419]; TAF6 (CORUM) [PMID 12453419].
EFTUD2 is in a complex with TAF9 (CORUM) [PMID 12453419]; TBP (CORUM) [PMID 12453419]; TCERG1 (CORUM) [PMID 12226669]; TFIP11 (CORUM) [PMID 11991638, 12226669]; THOC1 (CORUM) [PMID 12226669]; THOC2 (CORUM) [PMID 12226669]; THOC3 (CORUM) [PMID 12226669]; THOC5 (CORUM) [PMID 12226669]; THOC6 (CORUM) [PMID 12226669]; THOC7 (CORUM) [PMID 12226669]; TRA2B (CORUM) [PMID 12226669]; TRIR (CORUM) [PMID 12226669]; TUBB (CORUM) [PMID 12840015]; TXNL4A (IntAct/CORUM) [PMID 12226669, 14681455, 26912367, 30765414, 30975767]; U2AF1 (CORUM) [PMID 11991638, 12226669]; U2AF2 (CORUM) [PMID 12226669]; U2SURP (CORUM) [PMID 12226669]; UBR5 (CORUM) [PMID 12840015]; USP39 (IntAct/CORUM) [PMID 12226669, 14681455, 26912367, 30765414, 30975767]; VIRMA (CORUM) [PMID 12226669]; WBP11 (CORUM) [PMID 12226669]; WDR5 (CORUM) [PMID 12453419]; WDR83 (CORUM) [PMID 11991638]; WTAP (CORUM) [PMID 12226669]; XAB2 (CORUM) [PMID 11991638, 12226669].
EFTUD2 is in a complex with ZCCHC8 (CORUM) [PMID 11991638]; ZNF207 (CORUM) [PMID 12226669].